Organism: Homo sapiens
Source: Harmonizome dataset PID Pathways
Set type: pathway
Association: protein-pathway associations from curated pathways
Measurement: association by literature curation

Genes (51):
AKT1 B2M BCL10 CARD11 CBL CD247 CD28 CD3D CD3E CD3G CD80 CD86 CD8A CD8B CHUK CSK FYN GRAP2 GRB2 HLA-A HRAS IKBKB IKBKG LAT LCK
LCP2 MALT1 MAP3K14 MAP3K8 NRAS ORAI1 PAG1 PDPK1 PLCG1 PRF1 PRKCA PRKCB PRKCE PRKCQ PTPN6 PTPRC RAP1A RASGRP1 RASGRP2 RASSF5 SOS1 STIM1 TRAF6 TRPV6 VAV1
ZAP70

Gene list: TCR signaling in naïve CD8+ T cells
